microRNA set: ANAPC2
Species: Homo sapiens
Database: miEAA, NPInter precursor

microRNAs (2):
- hsa-mir-107
- hsa-mir-6838
